Organism: Homo sapiens
Source: Harmonizome dataset HuGE Navigator Gene-Phenotype Associations
Set type: phenotype
Association: gene-phenotype associations by automated GWAS curation
Measurement: genetic association by text-mining

Genes (112):
SLC1A2, HTR1D, ADRA2C, TRH, HCRTR1, HTR1B, NTF3, GHSR, FZD9, NGF, IMMP2L, COMT, CORT, GRIA1, CRIPT, HTR2A, DRD2, GRM7, CCKAR, DGCR6, TPH2, GDF2, SSTR5, ESR1, NTRK2,
GALR1, GABRD, GRM5, NIPA1, SYNE1, CYP2D6, CNTF, DISC1, NR3C1, NT5C1B, FTO, SCT, TSNAX, BDNF, IGF2, CNR1, IMPA2, CYP19A1, PRSS37, SHMT1, GALR3, HMOX1, PLCB4, SLC6A13, NRG3,
NTRK3, HTR3B, NOS1AP, HTR3A, GNRHR2, CLINT1, DRD4, NSF, FAAH, SLC1A1, NGFR, GRIN3B, NOS2, FKBP5, GABRG1, SLC6A4, RTN4R, STMN1, DLG1, CNTN5, ACHE, SYTL5, GABBR1, GRIA2, TFIP11,
SLC6A2, ACTN2, PRODH, TACR1, NTSR1, GRIN2A, AUTS2, CNTN6, ATP8A2, PLCD1, NRXN3, GHRL, CRHBP, SLC6A3, MC4R, NLGN1, DLG2, TSHZ1, PPP3CC, NPPC, NPR3, NPY, GLO1, MCHR2, GABRG3,
NTF4, NTRK1, GRK3, DRD5, CLEC5A, CNTFR, HTR1A, NR3C2, VIP, GRM8, S100B, SDK1

Set: Eating Disorders
